ZNF841 (zinc finger protein 841)
Homo sapiens, ChEA3 tissue library, skin

Content: genes co-expressed with the factor in samples of this tissue

Co-expressed genes (300):
ZNF432, AP000322.53, CH507-396I9.3, ADAD1P2, ZNF460, MARK2P8, NRIP1, TNRC18P1, TPPP2, GSX2, AC091813.2, ZNF83, ACTR3BP4, CHD9, RLF, C7orf57, SYCN, RNF223, LTN1, HECTD1, DEFB103A, NUP58, RP11-46A10.8, DEFB103B, HAPSTR1,
SERPINA10, VN1R69P, GPCPD1, RGPD5, RP11-118B18.3, SETX, RP11-18M17.1, TRPV3, PLCXD2, NWD2, GOLGB1, RGPD8, WASHC4, VPS8, IL6R, DGKH, DST, ZNF621, SLC10A6, XIAP, ACAP2, RP11-22N12.2, ACP7, HNRNPA1P27, NRDE2,
SPAG9, TCP11L2, ZNF700, FKBP15, RPEP6, JMJD1C, PCMTD1P1, EHF, SMG1P1, PLEKHM1P1, RNASE7, MCCD1P2, POLK, RP11-158D2.1, TAX1BP1, TEX46, LL0XNC01-131B10.2, AKAP9, MICC, RP11-484L7.2, SCAF11, GPATCH2L, FRYL, IBTK, ZBED6,
ABL2, SPATA31G1, ANKRD36, CHD2, RICTOR, PFKFB2, CRYBG3, MARK2P6, SLC6A14, DENND1B, CREBRF, GALK2, ZNF587, RALGAPA1, OACYLP, KLK9, NBPF10, SMAD2, PTF1A, SPIRE1, RP4-725K1.1, HDAC9, ANKRD36B, SMG1P3, ANXA1,
NBPF19, RNF169, METTL21AP1, SLC38A2, CD46, PATJ, PPP1R15A, REV1, FCHSD1, AKR1D1P1, ASH1L, TMEM45B, SPG11, RC3H2, NPAT, ZNF587P1, KMT2C, MPV17L, CTD-2554C21.2, AVL9, ARHGAP5, BLZF1, TRIP11, CEP290, NOTCH2NLA,
MCTP1, RNF222, SEC13P1, RP11-507K13.4, RASGEF1B, ZNF875, DNAJB14, SEC22A, BRAF, EDEM1, ZNF274, COG5, ZNF562, GCOM1, CEP350, TIGD1, ZBTB37, BLTP1, OR10AH1P, MCPH1, NLRP10, ZBTB11, RSRC2, CTB-179I1.2, ELF2,
RLIM, SLC60A2, UBR1, SMG1, AP000347.2, DENND4C, NKTR, MALT1, AMN1, MARCHF7, ZNF514, ADAM17, HERC1, ARL5B, CYLD, SKIC3, PFN1P2, RP11-689E3.2, DDX6, EPG5, XKRX, BRWD1, ZNF674, DAPP1, DDX5,
THAP12P3, ZNF557, TMEM161B, ATP5PD, CNST, SLC4A7, ALG11, ZNF442, VPS13C, NIPBL, PSG7, TRPM7, B4GALNT2, ERCC6L2, TMF1, ZNF543, AKAP13, ALDH7A1P2, RPS6KA3, ST13P12, SDR9C7, CTD-2410N18.5, KRT23, ALPK1, PCDHGB8P,
TRAPPC11, SF3B1, VCPIP1, HMBOX1, RAB3GAP1, RP11-64B16.2, SYNE1, EIF4HP1, RPL5P2, TAOK1, CCDC66, DHX36, TAS2R6P, UBXN2A, TBC1D12, MACF1, GOLGA4, TRBV23OR9-2, ATXN1, CLCN5, AGO3, MFAP3, RP11-646I6.3, SENP5, STK17B,
HBP1, COG3, RP11-314N13.10, LHFPL5, LDC1P, AFG2A, TAS2R3, GOLGA2P5, SLC2A5, ZNF417, RP11-433P17.1, NBAS, KRT8P19, UBE3AP2, RANBP2, IGFL4, TRAPPC8, GADL1, SAMD8, USP34, KCNJ5, SECISBP2, ARHGAP26, USP38, FNDC3A,
TIPARP, IL33R, CENPC, AL109923.1, RMDN2, DHRS9, ZNF292, RP11-465B22.3, ZNF440, LCOR, PIK3C2A, RB1CC1, AFF4, SMC5, ZNF430, BIRC6, RO60, FNTA, GSDMB, PIK3C3, ZNF638, MYO9A, ATM, ERO1A, TMED5,
KIAA2012, PDP1, ARL5C, SBF2, STAG3L5P, SOCS6, ZNF808, USP9Y, KRT8P22, WDR7, FAM238B, RP11-458D21.5, FSD1L, KDM7A, CAMSAP2, CEP95, RP11-453N18.1, USP24, DOP1A, MORC3, EML6, N4BP2L2, STMN1P1, SOWAHC, KTN1
